microRNA set: Golgi-associated vesicle membrane
Species: Homo sapiens
Database: miEAA, miRPathDB GO Cellular component mature

microRNAs (12):
- hsa-miR-451a
- hsa-let-7e-5p
- hsa-miR-148a-3p
- hsa-miR-6796-5p
- hsa-miR-30a-5p
- hsa-miR-4425
- hsa-miR-142-3p
- hsa-miR-4300
- hsa-miR-920
- hsa-miR-152-3p
- hsa-miR-6726-5p
- hsa-miR-5591-5p
